TNNT1 (Homo sapiens): relations recorded in MSigDB transcription factor motif sets

TNNT1 has its expression controlled by CRX; MEF2A; REPIN1; SP1.